# PUM1

Organism: Homo sapiens
Source: miEAA, miRTarBase mature

microRNAs (41):
hsa-let-7b-5p, hsa-miR-1277-5p, hsa-miR-142-3p, hsa-miR-151a-3p, hsa-miR-16-5p, hsa-miR-181a-5p, hsa-miR-186-5p, hsa-miR-190a-3p, hsa-miR-219a-5p, hsa-miR-296-3p, hsa-miR-29a-5p, hsa-miR-3149, hsa-miR-324-3p, hsa-miR-324-5p, hsa-miR-335-3p, hsa-miR-340-5p, hsa-miR-3618, hsa-miR-3920, hsa-miR-423-3p, hsa-miR-4283, hsa-miR-4445-5p, hsa-miR-451b, hsa-miR-4528, hsa-miR-4696, hsa-miR-4704-5p,
hsa-miR-4708-3p, hsa-miR-4782-3p, hsa-miR-5004-3p, hsa-miR-5011-5p, hsa-miR-508-3p, hsa-miR-548e-5p, hsa-miR-568, hsa-miR-571, hsa-miR-651-3p, hsa-miR-6766-3p, hsa-miR-6809-5p, hsa-miR-7112-5p, hsa-miR-760, hsa-miR-99a-3p, hsa-miR-99a-5p, hsa-miR-99b-3p
